GOBP_PODOCYTE_CELL_MIGRATION
Homo sapiens, MSigDB 2026.2.Hs, GO biological process

podocyte cell migration

Exact source: GO:0090521

Members (6):
DAAM2, TESK1, KANK2, ROCK1, KANK1, ANLN
